Organism: Homo sapiens
Source: ChEA3 tissue library, osteoblast
Content: genes co-expressed with the factor in samples of this tissue

Co-expressed genes (300):
CLN5, ESCO1, ZNF225, ZNF606, ALG11, ADH4, SLC60A2, ZNF549, IRGQ, ZNF568, ZNF765, PLEKHA3, KCNE1, ZNF233, WHAMMP3, ZNF717, ZNF471, RP11-484L7.1, CTD-2554C21.2, RABGAP1L, GTF2IP7, EFCAB6, ANKRD20A19P, FBXL20, PDE12,
BAZ2B, ZMYM2, ZNF546, SMAD2, ZNF527, INTU, ZNF555, ZNF426, AGO3, ZNF571, ZNF780A, TOR1AIP2, ARIH1, RP11-749H20.3, TBC1D32, ERVW-1, ZDHHC15, SERPINA10, CACUL1, ZNF529, SENP5, DELEC1, ZNF773, RP11-646I6.3, RP11-455G16.1,
CYP46A1, FAM47E, LRIG2, SFT2D2, B4GALNT2, ZBP1, FCRL5, ZFP82, ABO, GOLGA2P11, DNM1P51, SRD5A1, GPATCH2, APPBP2, FMO5, RP11-9J18.1, ZNF37A, C10orf53, TRIM13, PTEN, HAPSTR1, METTL21EP, ZNF583, RB1CC1, RP11-467I20.4,
VMP1, TIGD1, UVRAG, ZNF333, POFUT3, CFAP69, DMRTA1, ABCA1, KANSL1L, LPAL2, SULT1C5P, FBXL4, TTC34, ZNF562, DIPK2B, ZNF429, SLC1A6, ZNF461, TRAPPC3L, ADAM32, EFCAB12, ZNF75A, SLC35F5, MIA2, TMEM106B,
ZNF268, CCL16, HMGB1P23, RP11-353N4.5, AC084290.2, FBXO15, STK31, FAM227B, RP11-384L8.2, NDUFB9P1, ZNF844, GATAD1, PRDM14, FYB2, GPR83, ZNF234, CIAO2AP1, HBP1, TOGARAM1, ODAD1, GRK4, EFCAB3, EPC1, TAC4, TMEM236,
ABHD18, ZNF808, ZNF737, PTPRC, KCNV1, UBE2W, SYCP1, ACAP2, PAPOLG, ZNF264, RP11-64D22.1, RPS4XP5, ZNF490, ATM, ZNF814, ARHGAP15, ZNF570, KLHL24, DPY19L1P1, CCDC169, HYDIN, HELZ, ZNF652, TUT7, TCEANC,
BRWD1, ANKRD36BP2, RGSL1, INSL6, IGFL4, ATG14, TCP11L2, PRR4, FGF13, H2BC15, PPIL6, PGBD2, FABP2, ZNF772, EYS, MBD5, PIAS2, AC008072.1, SLC38A6, ZNF638, ZNF493, ACSM2A, POU5F2, ZNF385C, HMGN1P12,
PATJ, B3GAT1, ZNF124, SCART1, PCNX2, ZNF708, ZBTB43, VPS8, C4BPB, RP11-470B22.1, CSPG4P12, ZNF566, N4BP2L2, RC3H1, UBR2, CFL1P1, RP11-98J23.1, KCTD18, GPR155, WHAMMP2, HELQ, ZNF660, TMEM135, ASPA, AP3B2,
PARD6B, USP8, CPN2, RP11-403I13.4, HTN1, PPFIA1, ATF2, COX5BP3, VCPIP1, FRS2, LPIN1, MARCKSL1P2, ATP6V1A, LHFPL5, HTRA4, LECT2, CD6, ZNF91, SUCLG2P4, CATSPERT, GAN, CTD-2179L22.1, RP11-124L9.2, CCDC40, CTCFL,
GDAP2, OSBPL2, DYRK1A, ZNF440, FAM227A, FBXL13, ATOSA, ZFP14, ARSG, TBL1XR1, RP11-484L7.2, SNX13, ABCA9, NXNL2, RP11-320P11.1, MYORG, PATE4, DUTP7, SLC30A7, TMEM67, ERVFRD-1, ZNF805, APOL4, SNX14, TMC2,
CFL1P3, ZNF776, SHPRH, CREBRF, ZNF791, CSNK1A1, ZNF587P1, VPS50, CDK13, SEC14L5, ZBTB3, RP11-17G11.1, UPK3B, GOLGA2P5, AC007327.6, NAA30, RP11-274B21.1, H2BC21, RP11-226E21.4, ODF2L, ZNF670-ZNF695, ZMYM5, PIK3C3, DYNAP, CCDC162P,
VMAC, AC000367.1, FAM186A, ZMYM6, SLC24A2, CTBP2P8, CSMD3, UBE2Q2P1, ZNF442, ERCC4, GPBP1L1, ELOA3P, PEX13, OFD1P17, ZSCAN31, SLC39A9, RP1-102G20.4, MS4A6A, CLPX, ZNF611, MLANA, SLC25A39P1, HRNR, SNX29P2, AC003989.4

Transcription factor: ZNF284 (zinc finger protein 284)
